Organism: Mus musculus
Source: miEAA, GO Annotations indirect mature

microRNAs (265):
mmu-let-7a-5p mmu-let-7b-5p mmu-let-7c-5p mmu-let-7d-5p mmu-let-7e-5p mmu-let-7f-5p mmu-let-7g-5p mmu-let-7i-5p mmu-miR-105 mmu-miR-10a-5p mmu-miR-10b-5p mmu-miR-1187 mmu-miR-1188-5p mmu-miR-1192 mmu-miR-1194 mmu-miR-1195 mmu-miR-1198-5p mmu-miR-1199-5p mmu-miR-124-3p mmu-miR-1251-5p mmu-miR-125b-2-3p mmu-miR-1264-3p mmu-miR-128-3p mmu-miR-129-1-3p mmu-miR-129-2-3p
mmu-miR-129-5p mmu-miR-1298-5p mmu-miR-136-5p mmu-miR-138-5p mmu-miR-139-5p mmu-miR-143-3p mmu-miR-146a-5p mmu-miR-148a-3p mmu-miR-148b-3p mmu-miR-149-5p mmu-miR-150-5p mmu-miR-152-3p mmu-miR-15a-5p mmu-miR-15b-5p mmu-miR-16-5p mmu-miR-17-3p mmu-miR-17-5p mmu-miR-181a-5p mmu-miR-1843a-5p mmu-miR-1843b-5p mmu-miR-185-5p mmu-miR-1894-3p mmu-miR-1894-5p mmu-miR-1896 mmu-miR-1903
mmu-miR-1906 mmu-miR-1907 mmu-miR-1912-3p mmu-miR-1933-3p mmu-miR-1943-5p mmu-miR-1952 mmu-miR-1954 mmu-miR-195a-5p mmu-miR-1961 mmu-miR-1964-5p mmu-miR-1970 mmu-miR-1971 mmu-miR-1981-5p mmu-miR-1983 mmu-miR-199b-3p mmu-miR-19b-3p mmu-miR-1a-3p mmu-miR-1b-3p mmu-miR-200b-3p mmu-miR-200c-3p mmu-miR-202-3p mmu-miR-205-5p mmu-miR-206-3p mmu-miR-210-3p mmu-miR-2136
mmu-miR-214-3p mmu-miR-21a-3p mmu-miR-21a-5p mmu-miR-223-3p mmu-miR-224-5p mmu-miR-23a-3p mmu-miR-23b-3p mmu-miR-24-3p mmu-miR-26a-5p mmu-miR-290a-5p mmu-miR-291a-3p mmu-miR-292a-5p mmu-miR-294-3p mmu-miR-295-3p mmu-miR-297a-5p mmu-miR-297b-3p mmu-miR-297b-5p mmu-miR-297c-3p mmu-miR-297c-5p mmu-miR-298-5p mmu-miR-301b-3p mmu-miR-302a-3p mmu-miR-302b-3p mmu-miR-302d-3p mmu-miR-3057-3p
mmu-miR-3059-5p mmu-miR-3064-5p mmu-miR-3065-5p mmu-miR-3071-5p mmu-miR-3072-3p mmu-miR-3074-2-3p mmu-miR-3077-3p mmu-miR-3082-5p mmu-miR-3085-3p mmu-miR-3087-3p mmu-miR-3089-5p mmu-miR-3095-3p mmu-miR-3097-5p mmu-miR-30a-5p mmu-miR-30c-5p mmu-miR-30e-5p mmu-miR-31-5p mmu-miR-3102-3p mmu-miR-3106-5p mmu-miR-3108-5p mmu-miR-3110-5p mmu-miR-320-3p mmu-miR-322-5p mmu-miR-324-3p mmu-miR-324-5p
mmu-miR-325-3p mmu-miR-326-3p mmu-miR-329-3p mmu-miR-33-5p mmu-miR-330-5p mmu-miR-335-3p mmu-miR-337-5p mmu-miR-339-5p mmu-miR-340-5p mmu-miR-342-3p mmu-miR-343 mmu-miR-344b-3p mmu-miR-344d-3p mmu-miR-344e-3p mmu-miR-344f-3p mmu-miR-345-3p mmu-miR-3470b mmu-miR-3473a mmu-miR-3473c mmu-miR-3473d mmu-miR-34b-5p mmu-miR-3572-3p mmu-miR-362-3p mmu-miR-362-5p mmu-miR-363-5p
mmu-miR-369-3p mmu-miR-374b-5p mmu-miR-374c-5p mmu-miR-377-3p mmu-miR-382-5p mmu-miR-384-3p mmu-miR-410-3p mmu-miR-412-3p mmu-miR-425-5p mmu-miR-429-3p mmu-miR-431-5p mmu-miR-450b-5p mmu-miR-452-5p mmu-miR-466a-3p mmu-miR-466a-5p mmu-miR-466b-3p mmu-miR-466c-3p mmu-miR-466d-3p mmu-miR-466d-5p mmu-miR-466e-3p mmu-miR-466e-5p mmu-miR-466f mmu-miR-466f-3p mmu-miR-466f-5p mmu-miR-466h-5p
mmu-miR-466i-3p mmu-miR-466i-5p mmu-miR-466j mmu-miR-466k mmu-miR-466l-3p mmu-miR-466l-5p mmu-miR-466m-3p mmu-miR-466m-5p mmu-miR-466n-3p mmu-miR-466n-5p mmu-miR-466o-3p mmu-miR-466p-3p mmu-miR-466p-5p mmu-miR-466q mmu-miR-467b-3p mmu-miR-467c-3p mmu-miR-467d-3p mmu-miR-467e-3p mmu-miR-467e-5p mmu-miR-467f mmu-miR-467g mmu-miR-467h mmu-miR-471-3p mmu-miR-493-3p mmu-miR-494-3p
mmu-miR-495-3p mmu-miR-497a-5p mmu-miR-5098 mmu-miR-5099 mmu-miR-5101 mmu-miR-511-3p mmu-miR-5110 mmu-miR-5119 mmu-miR-5125 mmu-miR-5127 mmu-miR-5135 mmu-miR-539-5p mmu-miR-541-5p mmu-miR-544-5p mmu-miR-546 mmu-miR-568 mmu-miR-582-5p mmu-miR-590-5p mmu-miR-599 mmu-miR-654-3p mmu-miR-664-3p mmu-miR-665-3p mmu-miR-669b-5p mmu-miR-669c-3p mmu-miR-669d-5p
mmu-miR-669e-5p mmu-miR-669f-3p mmu-miR-669g mmu-miR-669m-5p mmu-miR-674-5p mmu-miR-675-3p mmu-miR-677-5p mmu-miR-690 mmu-miR-692 mmu-miR-694 mmu-miR-696 mmu-miR-7013-3p mmu-miR-7018-3p mmu-miR-7023-3p mmu-miR-706 mmu-miR-7068-3p mmu-miR-709 mmu-miR-7217-5p mmu-miR-741-3p mmu-miR-758-3p mmu-miR-759 mmu-miR-760-5p mmu-miR-761 mmu-miR-762 mmu-miR-764-3p
mmu-miR-7a-1-3p mmu-miR-7a-2-3p mmu-miR-7a-5p mmu-miR-7b-5p mmu-miR-802-5p mmu-miR-804 mmu-miR-875-3p mmu-miR-876-5p mmu-miR-877-5p mmu-miR-881-3p mmu-miR-882 mmu-miR-883a-3p mmu-miR-883b-3p mmu-miR-9-5p mmu-miR-98-5p

microRNA set: actin binding (GO:0003779)
